Organism: Mus musculus
Source: miEAA, GO Annotations indirect mature

microRNAs (2):
mmu-miR-10a-5p, mmu-miR-139-5p

microRNA set: sperm head plasma membrane (GO:1990913)
